# SATB2_LRRC7 positive cells, Heart

Organism: Homo sapiens
Source: ScType database
Tissue: Heart

Expressed markers (15):
BHLHE22, CAMKV, DRAXIN, FEZF2, FOXG1, LINC01551, MIR124-2HG, MPPED1, NEUROD2, NEUROD6, PCDH11Y, RP11-562L8.1, SATB2, SLIT1, TBR1
